Gene set: Creatinine measurement, serum (procedure)
Species: Homo sapiens
Database: Enrichr library DisGeNET
Set type: genes associated with a disease
Resource: https://www.disgenet.org

Genes (68):
SIPA1L3, DAB2, CERS2, WNT7A, KBTBD2, DACH1, THADA, SHROOM3, PIP5K1B, TFDP2, SORT1, LARP4B, PDILT, CACNA1S, HSDL2-AS1, KCNQ1, AFG2B, NFATC1, ALMS1P1, ARL15, EPB41L3, ASTN2, CEP89, CHMP1A, SYPL2,
SLC7A6, SLC47A1, UMOD, ALMS1, PRKAG2, UBE2Q2, WDR37, CPS1, ETV5, FBXL20, DNAJC16, MANBA, INO80, SLC7A9, A1CF, CASP9, HSDL2, SLC35F3, NRG4, RERG, SDCCAG8, GCKR, PRMT7, SLC34A1, LINC01337,
SKIL, PHTF2, R3HDM2, TSPAN9, BCAS3, PIGU, PTPN12, SLC22A2, IDI2, TBX2, WDR72, RHOC, EYA4, SLC6A13, CDK12, BBS9, NAT8, LRP2
